# macrothrombocytopenia, isolated, 2, autosomal dominant

Organism: Homo sapiens
Source: GenCC gene-disease validity submissions

Genes (1):
- TUBA8 (tubulin alpha 8): moderate (autosomal dominant, PanelApp Australia) PMID:34704371

Identifier: MONDO:0030827
